Organism: Danio rerio
Source: Alliance of Genome Resources disease annotations
Evidence codes: IEA electronic annotation

Associated genes (1):
- erlin2 (ER lipid raft associated 2): implicated via orthology, IEA based on ERLIN2 (Hsa)

Disease: hereditary spastic paraplegia 18B
A hereditary spastic paraplegia 18 that has material basis in homozygous mutation in the ERLIN2 gene on chromosome 8p11.
Identifier: DOID:0070641
Synonyms: autosomal recessive spastic paraplegia 18; autosomal recessive spastic paraplegia 18B; autosomal recessive spastic paraplegia type 18; IDMDC; intellectual disability, motor dysfunction, and joint contractures; spastic paraplegia 18B
Parent terms: is a autosomal recessive disease; is a hereditary spastic paraplegia 18
